Phenotype: absent Meckel's cartilage
Species: Xenopus laevis
Database: Xenbase phenotype annotations
Description: Absence of Meckel's cartilage.
Identifier: XPO:0103301
Synonyms: missing Meckel's cartilage

Genes whose perturbation gives this phenotype (4):
- atp6v0c.L (ATPase, H+ transporting, lysosomal 16kDa, V0 subunit c L homeolog): mRNA injection PMID:21761475
- atp6v0c.S (ATPase, H+ transporting, lysosomal 16kDa, V0 subunit c S homeolog): mRNA injection PMID:21761475
- sf3b4.L (splicing factor 3b subunit 4 L homeolog): morpholino injection PMID:26874011
- sf3b4.S (splicing factor 3b subunit 4 S homeolog): morpholino injection PMID:26874011
